# dsRNA transport

Organism: Rattus norvegicus
Source: Gene Ontology annotations
Aspect: biological process
Evidence codes: ISO sequence orthology

The directed movement of dsRNA, double-stranded ribonucleic acid, into, out of or within a cell, or between cells, by means of some agent such as a transporter or pore.

Genes annotated directly (2):
- Rftn1 (raftlin lipid raft linker 1): acts upstream of or within, ISO
- Rftn2 (raftlin family member 2): acts upstream of or within, ISO

Identifier: GO:0033227
Parent terms: is a RNA transport
